BEVANTOLOL
Homo sapiens, Probes & Drugs

Targets (10):
- ADRB1 (adrenoceptor beta 1): antagonist; biochemical pActivity 7.58
- SLC6A3 (solute carrier family 6 member 3): biochemical pActivity 4.79
- ADRA1A (adrenoceptor alpha 1A): antagonist; biochemical pActivity 5.92; cellular pActivity 4.92
- DRD2 (dopamine receptor D2): antagonist
- KCNH2 (potassium voltage-gated channel subfamily H member 2): biochemical pActivity 5.47
- HTR2B (5-hydroxytryptamine receptor 2B): cellular pActivity 4.85
- ADRB2 (adrenoceptor beta 2): antagonist; biochemical pActivity 6.48
- HTR1A (5-hydroxytryptamine receptor 1A): biochemical pActivity 5.81; cellular pActivity 5.92
- ADRA2C (adrenoceptor alpha 2C): biochemical pActivity 5.03
- SLC6A4 (solute carrier family 6 member 4): biochemical pActivity 5.52
